Organism: Homo sapiens
Source: Enrichr library Rare Diseases GeneRIF Gene Lists
Set type: genes associated with a disease
Resource: https://www.ncbi.nlm.nih.gov/gene/about-generif

Genes (288):
TERC, FOXP3, ALK, KIR2DS2, APOL1, CBX5, HBD, TBP, TNFRSF11B, ITGA5, CBL, RIT1, HFE, H3-3A, MAP3K5, BAG6, MED12, RHD, NAMPT, KDR, ACKR1, KL, HBQ1, CYP3A4, CAP1,
IDH1, CP, CBX3, LCN2, CFTR, TP53, MIR210, KIR2DL2, TSPYL1, CRP, INHBA, BCL11A, MIR122, FTH1, GSTP1, VCAM1, ADCY6, MEN1, NPPB, HBS1L, HAMP, EDN1, HBG1, CYP21A2, TNFSF11,
MYBBP1A, TGFBR3, CHGB, CD19, CAT, GATA5, ANAPC2, PF4, FGB, CALR, TFRC, CYP1A1, CHI3L1, CD34, TERT, FOXO3, SOST, KIR3DL2, KLRC1, SP100, RASA1, TWSG1, LARP1B, SLC7A5, DAXX,
SLC29A1, ARHGAP26, HLA-A, CKM, CST3, AHSP, CEBPE, ACE, MECP2, STEAP3, KLF1, SLC4A1, SPTB, ATRX, PIEZO1, COL1A1, HP, ARHGAP18, APOB, MIR486-1, ERFE, SHOC2, FCGR3A, SLC40A1, KIR2DL3,
POU2F1, CD24, OR51B5, S100B, PON1, HLA-C, TGFB1, KIR2DS5, NOTCH1, ASH1L, OR51B6, EPB41, PRF1, HLA-DQB1, HSPA4, KIR2DL1, ITGB3, KIR2DL4, FCGR3B, SRA1, TNNI3, ANAPC7, NUP98, GSTA1, SLC11A2,
PPARG, MIR451A, HSP90AA1, CTNS, PKD1, ASS1, PRRC2A, ARID1B, CDKN2A, PLA2G7, HLA-DPB1, ENO2, CEBPA, KIR2DS4, MIR16-1, CD36, RHCE, HBA1, SEC23B, TLR2, HMGB1, PMM2, MTHFR, FTL, EIF2S1,
PROCR, ERMAP, MIR15A, CADM1, DKK1, F5, GDF15, IFNL3, HBBP1, PRDX2, CCBE1, HJV, UGT1A1, PEPD, KIR2DL5A, CANT1, MEFV, ADIPOQ, ITGA4, CHIT1, FOXC2, GH1, TPH1, CXCL8, KEL,
PKLR, GSTM1, CXCL12, FLT1, SERPINE1, NEXMIF, BCAM, EIF5A, SOX6, EDNRB, PIK3CA, TSC2, TAF9, RETN, UGT1A6, MIR150, ABCC2, ACO1, MYH9, CTDSPL2, MIR155, DLX4, JAK2, TRPV1, CD38,
PAX5, EPHB4, INHA, CR1, MACROH2A1, G6PD, CTLA4, ITGB1, UNC13D, MTOR, FXN, HBA2, CYP2E1, HBB, GDF11, HBFQTL4, MT-TE, CD55, PTPN11, NOS1, APOA1, HLA-G, APOE, EIF2AK1, CD8A,
SPI1, ITGAV, PRMT5, MIR503, HBE1, HIF1A, HBG2, NFE2, FCGR2A, HLA-B, SIRT1, INS, ABO, KIR2DS1, MYB, RUNX1, TNFRSF11A, AQP1, H3-3B, ADAMTS13, PROM1, TALDO1, NOS3, GSTT1, KIR3DL3,
F13A1, COL4A5, BACH1, TMPRSS6, IREB2, BRAF, CYP1A2, CD40LG, VDR, TPO, KCNN4, CHGA, PIP4K2A, KIR3DS1, ZBTB7A, TCN2, PARP1, HBZ, RPTOR, KLF10, PGF, ZHX2, GATA1, FLT4, TNF,
EPO, NOS2, ITGA6, NOTCH2, KIR2DS3, MUC1, F2, KIR3DL1, KMT5B, VEGFA, SERPINA1, IGF1, PTEN

Gene list: Thalassemia
